Organism: Homo sapiens
Source: Gene Ontology annotations
Aspect: molecular function
Evidence codes: IDA direct assay; IEA electronic annotation

Genes annotated directly (4):
- CDC50A (cell division cycle 50 P4-ATPase accessory subunit A): enables, IDA PMID:20510206
- CDC50B (cell division cycle 50 P4-ATPase accessory subunit B): enables, IDA PMID:20510206
- ATP8A2 (ATPase phospholipid transporting 8A2): enables, IEA
- ATP8B1 (ATPase phospholipid transporting 8B1): enables, IEA

Further genes annotated to more specific terms (3):
ATP8A1, ATP11C, ATP11A

GO term: aminophospholipid flippase activity
Enables the transfer of aminophospholipids from the exoplasmic to the cytosolic leaflet of a membrane, using energy from the hydrolysis of ATP. Aminophospholipids contain phosphoric acid as a mono- or diester and an amino (NH2) group.
Identifier: GO:0015247
Parent terms: is a flippase activity
Child terms with annotated genes: phosphatidylserine flippase activity (5)
